Epop
Mus musculus, miEAA, TransmiR Transcription factors precursor

microRNAs (93):
- mmu-mir-19a
- mmu-mir-290b
- mmu-mir-7082
- mmu-mir-8104
- mmu-mir-6236
- mmu-mir-291a
- mmu-mir-3535
- mmu-mir-706
- mmu-mir-196a-1
- mmu-mir-107
- mmu-mir-697
- mmu-mir-17
- mmu-mir-3086
- mmu-mir-6546
- mmu-mir-7079
- mmu-mir-6407
- mmu-mir-6945
- mmu-mir-291b
- mmu-mir-3064
- mmu-mir-7650
- mmu-mir-692-3
- mmu-mir-6966
- mmu-mir-20a
- mmu-mir-5136
- mmu-mir-6973a
- mmu-mir-12202
- mmu-mir-19b-1
- mmu-mir-3066
- mmu-mir-1906-1
- mmu-mir-6898
- mmu-mir-12197
- mmu-mir-1938
- mmu-mir-7b
- mmu-mir-147
- mmu-mir-770
- mmu-mir-7081
- mmu-mir-5122
- mmu-mir-101c
- mmu-mir-320
- mmu-mir-3076
- mmu-mir-546
- mmu-mir-8114
- mmu-mir-6930
- mmu-mir-5620
- mmu-mir-335
- mmu-mir-9769
- mmu-mir-293
- mmu-mir-7073
- mmu-mir-18a
- mmu-mir-130c
- mmu-mir-292a
- mmu-mir-12185
- mmu-mir-7116
- mmu-mir-5627
- mmu-mir-6905
- mmu-mir-5133
- mmu-mir-423
- mmu-mir-2136
- mmu-mir-139
- mmu-mir-484
- mmu-mir-92a-1
- mmu-mir-7661
- mmu-mir-101b
- mmu-mir-704
- mmu-mir-5615-1
- mmu-mir-26a-2
- mmu-mir-7026
- mmu-mir-7069
- mmu-mir-294
- mmu-mir-191
- mmu-mir-6901
- mmu-mir-12188
- mmu-mir-6951
- mmu-mir-155
- mmu-mir-295
- mmu-mir-7090
- mmu-mir-7049
- mmu-mir-290a
- mmu-mir-5113
- mmu-mir-12187
- mmu-mir-6910
- mmu-mir-292b
- mmu-mir-7086
- mmu-mir-3473c
- mmu-mir-3473d
- mmu-mir-12191
- mmu-mir-7652
- mmu-mir-692-2
- mmu-mir-7089
- mmu-mir-425
- mmu-mir-12192
- mmu-mir-7674
- mmu-mir-207
